Gene set: extracellular membrane-bounded organelle
Species: Homo sapiens
Database: Harmonizome dataset COMPARTMENTS Curated Protein Localization Evidence Scores
Description: Organized structure of distinctive morphology and function, bounded by a lipid bilayer membrane and occurring outside the cell. (Gene Ontology, GO_0065010)
Set type: cellular component
Association: protein-cellular component associations by integrating evidence from manual literature curation
Measurement: association by literature curation

Genes (1643):
ITGA4, ITGAV, ITGAM, IGF2R, ART3, UPK2, CFH, CFI, CFD, CFB, PRKAR2A, PRKAR2B, ITGA2B, CHMP5, ALPL, VMO1, NPC2, DAG1, PSMB2, MB, ITCH, CHMP4B, SYT7, IGKV1-17, SMPD1,
ENO1, ENO3, LRRN4, DNPH1, PPT1, ADAM15, FAM151A, PGLS, VPS28, TMC5, LAMB1, LAMB2, ADSS2, CPN2, KRT31, KRT32, KRT35, KRT37, KRT36, TIMP1, C4B, AHRR, MACROH2A2, BHMT, FTL,
PLA2G2A, CYFIP1, CYFIP2, REG1A, REG1B, IGKV2-30, SERPINB9, SERPINB8, SERPINB1, SERPINB6, GLIPR2, ACTN2, ACTN1, ACTN4, EZR, GDI2, QPCT, LGMN, ACTR3B, KRT33B, APEH, STOM, PBLD, ORM1, ORM2,
RAB27A, RAB27B, DCXR, PAM, FLRT2, AKR7A2, AKR7A3, CAB39, DEFA1B, YBX1, UBA52, NID2, NID1, IGLL5, HSPD1, WWP2, WWP1, TPI1, PRTN3, CTSH, CTSL, CTSA, CTSB, CTSC, CTSD,
CTSG, CTSZ, UBA1, GNS, LYZ, LYN, USP14, RETN, SI, DEFA3, DEFA1, GSTA5, GSTA1, GSTA2, GSTA3, PROS1, GDPD3, BASP1, YWHAQ, YWHAH, YWHAB, YWHAG, YWHAE, PLD3, PPIC,
PPIB, PPIA, PIP, TF, IGKV3-11, BROX, MXRA8, ITGB1, ITGB5, FGG, FGA, FGB, CEL, ABCB1, ABCB4, LRP2, C8A, C8B, C8G, SERPINI1, SERPINI2, TOM1L2, LRRC15, PEF1, PRPH,
MUC4, CRISPLD2, CRISPLD1, KLK2, KLK3, FAM168B, UGDH, GALNS, ENO2, GLO1, COL1A2, COL6A1, KLK11, EMILIN1, P2RX4, CAPZA2, CAPZA1, CPVL, PCDH12, CHI3L1, SEC14L3, SEC14L2, KRT6C, KRT6A, COMP,
COMT, LTA4H, AKR1B1, DSC2, DSC1, SOD2, SOD3, SOD1, VWA1, ISLR, SERPINA3, SERPINA4, SERPINA5, SERPINA6, PPIAL4A, RAB5C, RAB5B, OSCAR, TMBIM1, GLG1, ENTPD2, PROCR, STAMBP, SMR3B, RNASET2,
PEBP1, PEBP4, CD248, APOC3, PGK2, PGK1, CDH11, CDH13, CDH15, CREG1, CDH16, PCMT1, NPHS2, BAIAP2L1, HNRNPK, FASN, HNRNPM, CD55, CD59, H4C3, H4C2, H4C1, H4C6, H4C5, H4C4,
H4C12, H4C11, H4C9, H4C8, H4C13, OTUB1, HSPG2, HPX, HPN, FBP1, EEF1G, ADAM9, IGFALS, SEBOX, TBC1D10A, IGHG4, IGHG1, IGHG2, IGHG3, BPIFB2, ACO1, WFDC2, ITM2B, VPS25, PHGDH,
F12, LCN2, CDHR2, CDHR5, GLOD4, QDPR, HSPA1B, HSPA1A, CLTCL1, CRTAC1, PRSS8, MAT2B, AQP2, ACTC1, FTH1, S100A11, CACNA2D1, TNXB, GSTT2B, KRT38, FLNA, PLBD2, TUBB, CST6, GP5,
GP6, GP2, MAN1A1, ATIC, MAN2A1, SLURP1, COL18A1, PTTG1IP, PLAU, PLAA, B2M, PSAP, RBMXL1, PNP, IGFBP2, IGFBP7, CLIC1, PPIAL4C, IGLV1-51, PLSCR1, PRKACA, PRKACB, GNA14, GNA13, GNA11,
MFGE8, SEMG1, SEMG2, TMEM132A, ATP6V0A1, ATP5F1A, NANS, BDH2, KRT3, KRT2, KRT1, KRT7, KRT9, KRT8, SPTBN4, CHMP2B, CHMP2A, H2AZ2, H2AX, MACROH2A1, H2AZ1, PEDS1-UBE2V1, H2AJ, BAIAP2, GP1BA,
GLB1, EDIL3, UBE2D2, UBE2D3, APOD, APOE, APOB, APOH, LGALS3BP, HP, AXL, PMP2, TTYH3, DES, ACE, ATP5F1B, NHERF2, NHERF1, CPM, CPE, CPQ, KRT13, KRT10, ALDH1L2, ALDH1L1,
GNG7, GNG4, SERPIND1, OMD, B4GALT1, SULT2B1, PPP2R1B, HSPB1, CSPG4, PEDS1, SCGB1A1, ALAD, ELANE, PDCD10, IGKC, ACLY, ARL15, ACTR1B, ACTR1A, CD177, QSOX1, AGRN, CANX, PTPA, PTGDS,
C1RL, MME, ALOX15B, ENDOD1, ADIRF, AHCY, EPX, SCPEP1, NME2P1, CMPK1, ACTR3C, POTEJ, POTEI, POTEF, SFN, ACTB, MGAT1, MGAT5, MMP9, MMP7, SHMT1, WARS1, MAN2B2, MAN2B1, FSTL1,
UBB, UBC, AKR1A1, H2AC25, HSP90AB2P, VCAM1, APRT, AQP1, LCP1, PKM, NAPRT, LAMP2, LAMP1, ASAH1, CETP, BCAS1, PABPC1L, CD81, CD86, RTN4RL1, RTN4RL2, SYTL1, TKT, CIB1, ATP6V0D1,
PSMA2, PSMA1, PSMA7, PSMA8, MEGF8, GSTP1, CAPZB, GSTO1, TTC38, TGM2, TGM4, RALB, RALA, SGSH, VPS37D, VPS37C, VPS37B, GUCA2B, COL12A1, CBR1, ANXA1, ANXA3, ANXA2, ANXA5, ANXA4,
ANXA7, ANXA6, PYGB, PYGL, PYGM, PGM1, PGM2, SHBG, VPS36, NEDD4L, THY1, ANGPTL6, ANGPTL2, GPRC5A, GPRC5C, AHSG, PFN1, AZU1, GATM, GNB4, GNB1, GNB3, GNB2, IGKV2-28, IL18BP,
RPE, RP2, SERPINC1, CLN5, FLNB, SIAE, PXDN, NPEPPS, RAB7A, EFEMP1, EFEMP2, TXN, ANPEP, GGH, PGAP6, PRCP, DDAH1, DDAH2, GALNT7, KIF12, NAGLU, SELENBP1, SNX18, ICAM1, CTDSP1,
SPINT1, APOA1, DBI, PRG2, PRDX6, PRDX5, PRDX2, PRDX1, MMRN2, CSTB, CD38, UEVLD, SORD, FCGR3A, FCGR3B, ALDH1A1, ALDH1A3, RBP4, CHTF8, GPRC5B, FAT4, RHOJ, RHOG, ESD, NPR3,
HRG, IGHA2, IGHA1, TLN1, PROM2, RNASE1, RNASE2, TXNDC17, CNDP2, FLOT1, FLOT2, PLA2G15, FOLH1, COTL1, EPHB4, LYPLA1, STEAP4, SPON2, IGLC1, IGLC3, ITIH1, ITIH3, ITIH2, ITIH4, GMPPA,
TPP1, MYL6, PALS1, GSTT2, LDHC, CAND1, ASS1, SPR, SPPL2A, GRN, TMC4, UBE2NL, RAC2, RAC3, RAC1, VCP, MYO1D, MYO1C, LGALS3, LGALS1, JCHAIN, CAP1, CAPG, MPO, MPI,
ADH5, IL6ST, PPP1R7, ACAT1, ACAT2, BHMT2, B3GNT1, B3GNT8, FN1, KRT75, KRT74, KRT77, KRT76, KRT71, KRT73, KRT72, KRT79, NT5C, NT5E, GNAQ, GNAS, GNAL, SLC44A2, SLC44A4, C1R,
HBB, HBZ, ACTR3, ACTR2, IDUA, NAPB, NAPA, COL15A1, S100A9, S100A8, GNG12, LUM, SMS, SMO, RTN4R, F2, MON2, F9, CHL1, ACT, A1BG, IGHM, KLKB1, CPB2, CR1,
GPD1L, CD63, PSCA, DNASE1, G6PD, PPIAL4D, SERPINF1, SERPINF2, CUBN, MINPP1, GANAB, SPP1, MYL6B, RAB2A, RAB2B, RAB21, NQO2, ARRDC1, CCT6A, CANT1, GBA1, GAPDH, SLC3A2, H4C16, ABHD14A,
PLPP1, GPI, PPT2, SARS1, EPS8, CA4, UBE2N, HDHD2, EIF6, SUSD2, PATJ, C16orf89, SLC5A10, SDCBP, DNASE2, MITD1, GPLD1, CAT, ARSA, ARSB, HEXA, CA1, HEXB, RBMX, OGN,
FBLN1, FBLN5, SEMA5A, TGFBI, CRYL1, CORO1B, CORO1A, WASF2, WASF3, YWHAZ, PAPPA2, NAGA, FOLH1B, CCT2, CCT3, CCT4, UBE2V2, LBP, ATP1B1, FABP4, FABP5, FABP3, PGAM1, AKR1C1, IGLV3-19,
NEU1, TUBB6, TUBB1, SH3BGRL3, OLFM4, LRG1, MSN, LILRB4, CDC42, FETUB, EPHX2, APOA4, APOA2, LYVE1, NME1-NME2, IGKV2-40, HBA1, MUC5B, RAP2B, LRRC57, FAM3C, TUBB4B, IGKV1-5, NME1, NME2,
FREM2, GSTM2, GSTM3, FCGBP, ATP8A1, UMOD, AFM, AZGP1, SCARB2, NIBAN1, NIBAN2, DYNC1H1, PZP, DDT, LAMC1, PCBD1, MDH2, MDH1, KRT28, KRT26, KRT27, KRT24, KRT25, HYAL1, DPEP1,
SERPINE1, C4A, C11orf52, BKGD, KPNB1, HGD, CILP, RAB10, NAXE, GAA, CPNE8, PON1, CPNE3, CPNE2, UGP2, NECTIN2, NECTIN4, EHD4, EHD1, MUC1, CRB2, TSG101, FGL2, PGAM4, PGAM2,
FABP1, AKR1C4, EPS8L1, EPS8L2, BTD, HSP90AA4P, CAMP, TXNDC5, SPINK1, AKR1C3, H2AC17, H2AC16, H2AC13, H2AC12, H2AC15, H2AC14, H2AC8, H2AC7, H2AC11, H2AC1, H2AC6, H2AC4, RHOQ, CD14, ENPEP,
RHOF, H4C15, H4C14, FUCA1, FUCA2, SERPINA10, FIGNL1, CLU, KNG1, LMAN2, ACTG1, ACTG2, SNORA29, IDH2, IDH1, CUTA, BPGM, PI15, ROBO4, RNH1, SLC26A2, SLC26A4, PAICS, VTA1, AKR7L,
CDH1, CILP2, DOP1B, SLC5A8, IGLV3-21, TOM1L1, MPST, ALDH7A1, NAPSA, ATP6V1A, MVP, ALB, CD9, CD274, DNM1, DNM3, DNM2, CRYAB, UPK3A, LDHA, LDHB, CFL2, CFL1, FOLR1, COL4A2,
XPNPEP1, XPNPEP2, QPRT, CFHR3, H2AC18, H2AC19, SRI, PIGR, IGKV1-33, IGKV1-39, TALDO1, CRYZ, CRYM, ATP6V1B1, ATP6V1B2, IGLV2-14, ARHGDIA, HBA2, SMPDL3B, SMPDL3A, VPS4A, VPS4B, GBE1, CLTC, PCOLCE,
CPNE9, CPNE1, CPNE7, CPNE6, CPNE5, CPNE4, EEF2, MTHFD1, RAB4A, ATP6AP2, SECTM1, GGTLC2, NARS1, TOLLIP, NAMPT, GGT2P, GGT1, GGT6, PTPRS, PTPRG, PTPRD, PTPRJ, GGTLC3, APCS, LTBP2,
AMY1C, MLPH, DEFB1, RAB11A, RAB11B, LCAT, RDX, PARK7, GUSB, CLEC3B, AMBP, VIM, AGT, HPR, HMCN1, ARF3, ARF1, ARF6, ARF5, CD44, GAS6, ACTA1, COL6A3, CKB, ICOSLG,
ARHGAP1, ANXA11, LDHAL6A, HSP90AB1, TRHDE, GRB2, ITFG1, CXCL12, PEPD, ACP1, ACP2, GLA, ACP3, NAAA, VAT1, GGACT, STXBP2, ADGRG1, GDF15, MYH10, MYH11, PPP2R1A, PGD, MIF, RNPEP,
PODXL, MC1R, SLC9A3, A2M, FAH, AMY2A, AMY2B, PCBP2, PCBP3, PCBP1, SEMA3C, TOM1, MYOC, MYOF, EGF, SLC12A1, SLC12A3, STK26, STK25, STK24, PSME2, GRHPR, TAGLN2, GSS, GSR,
GSN, PABPC1, PABPC3, PGLYRP2, PGLYRP1, SAA4, SAA2, SAA1, ST3GAL6, C9, C3, C2, C7, C6, C5, CP, PGA3, PGA4, NUCB1, ARPC3, ARPC2, LAP3, HID1, DDTL, PABPC1L2B,
PABPC1L2A, FRK, PACSIN3, H2AC21, H2AC20, FASLG, ACE2, LTF, PROM1, CNTN1, IQGAP1, ZG16B, CST3, GSTT1, MVB12A, KL, ALDH9A1, DYSF, RPS27A, LAMA3, LAMA4, LAMA5, ABHD14B, BST1, SERPING1,
SERPINA1, SERPINA7, TSPAN1, TSPAN6, TSPAN8, THBS4, THBS1, HSP90AA1, RAB3D, RAB3B, PDCD6IP, HSPA6, HSPA4, HSPA8, LIFR, GC, TTR, GCA, PROZ, NUTF2, SDCBP2, VASN, MASP2, VDAC1, NEDD4,
TMPRSS2, ANO6, MELTF, SLC2A5, CEACAM1, CEACAM5, CEACAM8, KRT84, DPP4, DPP7, GOT2, GOT1, AMY1A, AMY1B, CNP, RHCG, ACTA2, HRNR, MGAM, TPT1, MYH9, CC2D1A, CAPN7, CAPN5, CAPN1,
TKFC, MAN1C1, GM2A, GPX3, BGN, MYO5C, MYO5A, PLG, ALDOA, ALDOC, ALDOB, CD2AP, IGKV3-20, ATRN, FBL, ITGA1, ITGA3, UFSP1, INKA1, ITGAL, ABAT, ZNF114, B3GAT3, CALM2, CALM3,
CALM1, UPK1A, UPK1B, PTPN13, MYDGF, CHMP3, ENTPD6, LRRC26, MPDU1, GCNT3, ATP5F1C, NPC1, RAB3GAP1, SLC36A2, BTG2, PSMB9, PSMB8, PSMB7, PSMB6, PSMB5, PSMB4, PSMB3, PSMB1, VPS13D, VPS13C,
BEX5, COL14A1, SELENOF, TP53I3, RAB33B, CHMP4A, CHMP4C, COBLL1, PPP3CC, RPL12, MTCH2, TIAL1, MTARC2, ANKFY1, GHITM, FKBP1A, ANKRD19P, EPB41L2, PCNA, ADAM10, HAGH, RPL13AP3, CDC37, MPHOSPH8, MGP,
ABI1, KRT34, ADCY1, SLC22A2, ACACA, MRGPRF, BPNT1, CLMP, MTM1, SERPINB3, SERPINB5, SERPINB4, ASXL1, HDDC2, HLA-B, HLA-A, EEF1AKMT1, RAB6A, NAPEPLD, NAT8, C19orf18, COX5A, COX5B, TMEM256, TMEM254,
SLC35F6, TRMT112, TSPAN15, PDXK, PDXP, SLK, RAPGEF3, POC1B, SNRPD3, SNRPD2, PLOD3, NKX6-1, KCTD12, TUBA1C, TUBA1B, TUBA1A, CHMP6, GPC1, GPC3, GPC4, ALDH3A2, PSMD14, PSMD11, PSMD13, PSMD12,
MYLK4, EEF1A1, MNDA, CALR, SPRR3, PFN2, PPA2, PPA1, SPAST, PAH, DCD, THRB, RILPL2, LYPD2, CD27, FAT2, FAT1, PSG4, LSM6, GAMT, PLCD1, H1-4, H1-5, CKMT1A, CKMT1B,
BLOC1S1, SLC38A1, AP1S1, FBN1, HNRNPA1, IGLL1, FUT2, SCRIB, CTSE, CTSF, CTSV, GLUL, TMEM33, ACOT11, ACOT13, MYO15A, NACA, PDGFC, VAV3, FERMT3, SYNGR2, CRKL, UBAC1, FXR2, CHCHD3,
RPL7A, HNMT, VWF, SPHKAP, KIFC3, HS6ST2, PLPBP, FCRL4, PDCD1LG2, CHST14, RFNG, SCNN1B, SCNN1A, RUSC2, NAA50, TPPP3, PI3, AMN, ARL1, ARL3, ARL2, ARL6, RRM1, TXNL1, IGKV3-15,
BBOX1, SLC4A4, SLC4A1, DCTN2, MXRA5, IGSF8, MOB1A, MOB1B, ITGB3, ITGB2, ITGB4, ITGB7, ITGB6, ITGB8, RAN, FGR, EXT2, MAOB, MESP2, HNRNPL, ABCB6, CD58, ANTXR1, MAP4, PTPN23,
EPHA10, MSRA, PDHB, TEKTL1, AARS1, FSHB, SIRPA, GLTP, GATD1, MUC7, RELT, COPS8, COPS6, COPS4, IGF2, DYNLL1, CARHSP1, DNASE1L1, SFRP1, EPCAM, COL6A2, KLK12, KLK13, KLK14, PLLP,
LRRK2, PLA1A, SNCG, TWSG1, CALB1, TUT4, PTGR1, PTGR2, DST, DSP, DOCK2, LIN7A, LIN7C, RPL37A, PCDH15, PVR, SH3GLB1, MYADM, TEKT3, SNED1, KRT6B, IL18, EFHD1, AEBP1, MS4A1,
VWA2, NIT2, NIT1, MAPK3, MAPK1, ANP32B, MUC19, MUC16, MUC13, ZNF420, CCDC180, NEDD8, DAB2, RAB5A, RAB29, PNPO, RPS26, RPS25, RPS20, RPS28, RPS29, CHMP1A, MIEN1, ENTPD5, ENTPD1,
KIF3B, KIF3A, SUCNR1, FAM209A, CNTLN, CCDC25, UBE2G1, WDR1, ATP6V1E1, CYS1, ALDH3B1, PARD3, MRAS, RFC1, ACADSB, PFKP, PFKM, PFKL, SSR4, APOC2, APOC1, DOCK10, ARPC5L, NIPBL, CKAP4,
BCL2L2, ITSN2, NEGR1, TREH, NPHS1, ARG1, TMED7, TMED4, TMED9, HNRNPC, HNRNPD, SLC6A13, CD53, CD5L, GART, GARS1, ATAD2, SCN11A, FAM20A, FAM20C, EEA1, CHID1, AHCTF1, SH3BGRL, SERINC5,
SERINC1, SERINC2, ST6GAL1, FBP2, LAIR1, SCRN2, TMEM205, SLC6A14, ELAPOR1, TAC3, HPD, RPL4, RPL5, RPL3, ITM2C, RPL7, APAF1, BPIFB1, VPS29, RARS1, PTGES3, F11, LCN1, BPI, DNAJC14,
DNAJC13, DNAJC11, EDF1, KIAA0319L, DUOX2, ECH1, RAB22A, HOGA1, SMIM24, OR11L1, RHOT2, NOX3, CNKSR2, TBC1D15, CACTIN, HSPA13, NR2C2AP, ICAM3, CXCR4, CLRN3, VNN1, CEP250, PRSS1, PRSS3, KNL1,
AQP7, AQP5, RACK1, DARS1, GLRX3, S100A10, S100A13, S100A14, S100A16, TCTN3, SERPINB13, SERPINB12, UBL3, STK10, STK11, KCNMA1, HEATR5B, SIT1, PLCG2, PSMD8, PSMD7, PSMD6, PSMD1, PSMD3, PSMD2,
NACA3P, SPATA31H1, CST4, CST5, PLA2R1, CSTA, CRNN, TOMM40, TM7SF3, EXTL2, MAN1A2, HDAC11, PIK3IP1, UBE2L3, SLC13A2, SLC13A3, BTN2A2, BTN2A1, PLAT, PMM2, XPC, PHLDA3, MGRN1, DPT, SYPL1,
APP, IGFBP3, CLIC6, CLIC4, CLIC5, CLIC3, VIL1, OCRL, OLR1, ARHGAP23, GALK1, AKR1B10, PKD2, PKD1, CCL28, H3-3B, H3-3A, CUX2, RAP1B, RAP1A, TFG, RND3, ATP6V0A4, GAL3ST4, SPG11,
MARCKS, TMEM109, KRT5, MOGS, INSR, SPTBN5, SPTBN1, CRABP2, RREB1, DUSP23, DUSP26, APOM, MAGEF1, ECE1, PITPNA, PITPNB, JMJD8, APPL1, APPL2, SVIP, ZNHIT6, ESAM, ERMN, ATP5PD, ATP5PO,
CLPS, CPD, CPZ, KRT17, KRT16, KRT15, KRT14, KRT12, KRT19, KRT18, PKLR, TM9SF2, ACAA2, CMTM6, NDUFA13, GNG5, GNG2, FUZ, LY75, CTNS, KPNA4, KPNA3, B4GALT3, B4GALT5, FCN2,
MTCL2, PSMA3, PDCD5, PDCD2, PRNP, TMEM59, MGST3, GMDS, LSR, MCF2, PIP4K2C, CZIB, DMBT1, CALML3, CALML5, PDGFRB, AGRP, ACSM1, TRIM23, KMO, MYL12B, MYL12A, ECM1, ABHD6, TWF2,
MAPK14, FZD4, ASH1L, RPS18P12, PPCS, TBC1D21, SLC27A2, AK2, AK1, TBCA, ITLN1, SKP1, H3C2, H3C3, H3C1, H3C7, H3C8, H3C4
